GO term: G protein-coupled acetylcholine receptor signaling pathway
Species: Rattus norvegicus
Database: Gene Ontology annotations
Description: A G protein-coupled receptor signaling pathway initiated by a ligand binding to an acetylcholine receptor on the surface of a target cell, and ends with regulation of a downstream cellular process, e.g. transcription.
Identifier: GO:0007213
Synonyms: acetylcholine receptor signalling, muscarinic pathway; G-protein coupled acetylcholine receptor signaling pathway; muscarinic acetylcholine receptor signaling pathway
Parent terms: is a G protein-coupled receptor signaling pathway; is a acetylcholine receptor signaling pathway
Child terms with annotated genes: adenylate cyclase-inhibiting G protein-coupled acetylcholine receptor signaling pathway (8); phospholipase C-activating G protein-coupled acetylcholine receptor signaling pathway (8)
Aspect: biological process
Evidence codes: IDA direct assay; IEA electronic annotation; IMP mutant phenotype; ISO sequence orthology; ISS sequence or structural similarity

Genes annotated directly (8):
- Cdk5r1 (cyclin-dependent kinase 5 regulatory subunit 1): involved in, IDA PMID:11276227
- Chrm1 (cholinergic receptor, muscarinic 1): involved in, IDA PMID:12534975; ISO
- Chrm2 (cholinergic receptor, muscarinic 2): acts upstream of or within, ISO | involved in, IDA PMID:12534975; ISO
- Chrm3 (cholinergic receptor, muscarinic 3): involved in, IDA PMID:12185001; IMP PMID:15141107; IDA PMID:1527051
- Gnai2 (G protein subunit alpha i2): acts upstream of or within, ISO
- Plcb1 (phospholipase C beta 1): involved in, IEA; ISO
- Rgs10 (regulator of G-protein signaling 10): involved in, ISS; ISO
- Rgs8 (regulator of G-protein signaling 8): involved in, IDA PMID:9394004

Further genes annotated to more specific terms (11):
- Itpr1 (inositol 1,4,5-trisphosphate receptor, type 1)
- Hrh3 (histamine receptor H3)
- Gnaq (G protein subunit alpha q)
- Stim1 (stromal interaction molecule 1)
- Chrm5 (cholinergic receptor, muscarinic 5)
- Oprm1 (opioid receptor, mu 1)
- Chrm4 (cholinergic receptor, muscarinic 4)
- Anxa7 (annexin A7)
- Gna11 (G protein subunit alpha 11)
- Prkcb (protein kinase C, beta)
- Hrh4 (histamine receptor H4)
